Organism: Mus musculus
Source: miEAA, miRBase Seed family mature

microRNAs (1):
- mmu-miR-7053-3p

microRNA set: UCCUGUG
